Organism: Mus musculus
Source: MSigDB 2026.2.Mm, Mammalian Phenotype Ontology

Members (16):
- Stam (signal transducing adaptor molecule (SH3 domain and ITAM motif) 1)
- Adamtsl2 (ADAMTS-like 2)
- Otc (ornithine transcarbamylase)
- Hmga2 (high mobility group AT-hook 2)
- Serpine2 (serine (or cysteine) peptidase inhibitor, clade E, member 2)
- Adora2b (adenosine A2b receptor)
- Serpinc1 (serine (or cysteine) peptidase inhibitor, clade C (antithrombin), member 1)
- Immp2l (IMP2 inner mitochondrial membrane peptidase-like (S. cerevisiae))
- Ggt1 (gamma-glutamyltransferase 1)
- Sptbn4 (spectrin beta, non-erythrocytic 4)
- Ada (adenosine deaminase)
- Bmal1 (basic helix-loop-helix ARNT like 1)
- Prkg1 (protein kinase, cGMP-dependent, type I)
- Nos3 (nitric oxide synthase 3, endothelial cell)
- Usp14 (ubiquitin specific peptidase 14)
- Atp7a (ATPase, copper transporting, alpha polypeptide)

Set: MP_ABNORMAL_COPULATION_PHYSIOLOGY
any anomaly in the physiological processes involved in the act of sexual union that normally enables the transfer of ejaculate (sperm) from male to female
Exact source: MP:0031627
